microRNA set: Bmf
Species: Rattus norvegicus
Database: miEAA, miRTarBase mature

microRNAs (2):
rno-miR-29c-3p, rno-miR-29a-3p
